GO term: ATPase inhibitor activity
Species: Gallus gallus
Database: Gene Ontology annotations
Description: Binds to and stops, prevents or reduces an ATP hydrolysis activity.
Identifier: GO:0042030
Synonyms: adenosinetriphosphatase inhibitor
Parent terms: is a molecular function inhibitor activity
Aspect: molecular function
Evidence codes: IBA biological aspect of ancestor; IEA electronic annotation; ISS sequence or structural similarity

Genes annotated directly (5):
- A0A8V1AFM6: enables, IEA
- FNIP2 (folliculin interacting protein 2): enables, IBA; IEA
- PLN (phospholamban): enables, IEA; IBA
- ATPIF1 (ATPase inhibitory factor 1): enables, IEA; IBA
- FNIP1 (folliculin interacting protein 1): enables, ISS; IBA
